microRNA set: NONHSAG033837
Species: Homo sapiens
Database: miEAA, NPInter mature

microRNAs (4):
- hsa-miR-670-5p
- hsa-miR-199a-5p
- hsa-miR-338-3p
- hsa-miR-199b-5p
